Organism: Homo sapiens
Source: Enrichr library Rummagene signatures
Set type: gene sets mined from supplementary tables of open-access papers
Resource: https://rummagene.com/

Labelled down (320):
IFNA10, PLP2, OIP5, IL6, SEMA3A, GLI1, AIF1, MICALL1, ITGA3, LGALS9B, TCIRG1, SLCO5A1, LCP1, CREM, IFNA2, CD14, SEC14L5, CLEC4G, IFI30, PLK2, SLC52A1, NR4A3, LMNB1, IFNA14, ETNPPL,
MICOS10-NBL1, PTX3, SIPA1, LDHA, FIGLA, CXCL2, LILRB5, PPAN-P2RY11, CTSC, GNA15, CYP1B1, SERPINA3, IFNA1, IFNA5, SPC24, SAT1, HLA-DRB5, LMNTD1, ADRB1, CR1L, PNP, AQP3, CCL3L3, TMEM154, SLC7A5,
SLC2A6, SACK1F, LYVE1, ADRA2A, FCGR2A, SMTNL2, LPCAT4, TLR6, IL18BP, S100A9, DHRS7C, PPAN, RNASE3, LILRA4, IFNA6, BHLHE40, CSF2RB, JUNB, DNM1, KCNIP2, KCNJ8, IFNA16, HK3, PLAU, NR4A2,
CHSY3, ZFP57, CDCA2, ADAMTS9, FAM43B, TNFRSF11B, PDE4B, TMUB1, VN1R3, PATL2, COL28A1, NEIL2, F13A1, HMOX1, B3GNT7, HLA-DRB3, IFNA4, S100A11, FOS, CCL19, C4B, IFNA8, ARHGEF19, EGR3, GAS2L3,
LGALS9, TMEM121B, SCGB1A1, BATF2, CMPK2, CALML5, CREB3L3, HAS2, CCL3, TEX29, P2RY6, S100A3, SLC2A3, CA14, DTX1, TFPI2, THBS2, TM4SF1, SPP1, PRKAG3, MARCHF11, CXCL14, ALDH1A3, ZDHHC23, LIF,
NRARP, LILRA1, LPIN3, APLNR, TRIM47, RAB38, VMP1, FPR1, IGFBP4, CHRDL2, HCRT, UCP2, CCL13, CXCL1, HCK, IFNA21, SOCS3, CXCL10, C5AR1, BMAL2, TEAD4, CAPSL, IL4R, WFDC1, RARRES1,
C4A, MYO1H, TREM1, CCL11, LILRA2, MOG, SLC2A14, HAS1, KCNQ2, LILRA6, CHGA, CNTNAP1, CCL3L1, PRDM13, CPN1, BDNF, CR1, GNMT, LY96, PRKCD, PLA2G2A, SYNGR3, CFAP119, PHYHIP, SLC30A10,
NGFR, TMED6, RAMP3, ZFAND2B, IL17RB, TMEM63C, IGSF6, CXCL3, RNASE2, PDZD7, CHI3L1, ELANE, CDKN3, NRTN, STEAP1B, FAM222A, CORO1A, TUBB4A, AQP4, MID1IP1, DYNLT5, ELF3, LDLR, ARL4A, FBXO39,
ISG20, C3, ASRGL1, FHL3, SELE, LILRA3, CD209, EXTL1, ABRA, CCDC172, TNFAIP6, SEMA4B, METTL27, CCR1, CHAC2, BDKRB2, RDH10, FOSL1, STEAP1, XCL1, XCL2, VN1R2, SERPINA5, PTGIS, FAM167B,
CDC7, LILRB1, SLC25A25, SLC39A12, CHEK2, BLNK, IDO1, AXIN1, RPTN, NCF4, ALDH16A1, ADAP2, FCGBP, UGCG, YDJC, SIK1, ZMYND19, FAM43A, TIMP1, MARCKSL1, RRAD, GNG13, G0S2, PLSCR1, ACTRT3,
HLA-DRB4, GPAT2, SYNPR, CEMIP2, GALNT6, CCL2, HOPX, TNFSF13B, TOGARAM2, PTGIR, CCL8, IFNA17, FCER1G, MELK, SLC52A2, C4B_2, LTF, ATP1B3, NAMPT, FJX1, ADAMTS1, OSMR, EMILIN1, TIGIT, S1PR3,
POMK, CD248, NBL1, PLA2G2F, IFNA13, MRGPRF, ANGPT2, LDHC, LRRN4CL, GRPR, LPCAT1, LGALS9C, TLR1, EMP3, P2RY2, TPX2, CD38, INPP5J, NAGS, ENPP6, S100A8, NFKBIE, PLK1, MGST1, BATF3,
SLC22A4, HLA-DRB1, SLC5A6, SYNE4, LILRB2, NR4A1, IL3RA, GFPT2, TK1, STAT3, FKBPL, IFNA7, MYH6, SLC12A8, LSAMP, CHRNB4, CNN1, HPGDS, IGFLR1, CCL18

Gene set: PMC6291487-Table 1.XLSX-Down-DownGenes
Study: PMC6291487
